Minor Salivary Gland Male 20-29
Homo sapiens, Enrichr library GTEx Tissues V8 2023

Set type: genes expressed above or below average in a tissue or tissue sample
Resource: https://gtexportal.org/home/

Up-regulated or higher (100):
AGFG2, ALX1, AMTN, ANKRD36C, APCDD1L, AQP5, AZGP1, B3GNT3, BACE2, BIK, BPIFB2, CAPN9, CATSPERB, CCDC160, CCL28, CHPT1, CHST9, CNMD, CRACR2A, CRACR2B, CREB3L1, CRISP3, DEFB1, DNASE2B, DUSP23,
EHF, ELF5, ENPP3, ERN2, FAM3D, FBN3, FDCSP, FUT2, GALNT4, GALNT6, GDF5, GLYATL2, GOLM1, GPRC6A, HTR3A, KCNN4, KRT23, KRT7, LHX8, LPO, LRRC26, LYZ, MACC1, MANSC1, MGAM2,
MLPH, MMP12, MMP7, MUC19, MUC5B, MUC7, NAALADL2, NKX2-6, NXPE2, ODAM, OTX1, PGCKA1, PIGR, PIP, PLEKHS1, PLPP2, PROM1, PRR27, PTH2R, RHD, RUNX1, SERINC2, SH3BP4, SLC28A3, SLC6A14,
SLFN13, SLITRK6, SLPI, SMR3A, SMR3B, SOX4, SOX9, SPDEF, TCN1, TGFB2, TIGD2, TMC5, TMED3, TMEM200C, TMEM63A, TNFRSF11A, TNFSF10, TOX3, TRPV4, VTCN1, WFDC2, WWC1, ZG16B, ZNF552, ZSWIM4
